Organism: Homo sapiens
Source: Harmonizome dataset GeneSigDB Published Gene Signatures
Set type: PubMedID
Association: gene-PubMedID associations by PubMedID of publication reporting gene signature
Measurement: association by data aggregation

Genes (16):
PLP1, GNAS, MOBP, FTH1, MBP, MT3, PTGDS, UBB, CKB, CST3, TUBA1B, APOE, TUBA1C, TPT1, TUBA1A, CALM1

Gene set: 12446012-Table1
Study: PMID:12446012
Link: http://genesigdb.org/genesigdb/signaturedetail.jsp?signatureId=12446012-Table1
